# regulation of actin filament length

Organism: Drosophila melanogaster
Source: Gene Ontology annotations
Aspect: biological process
Evidence codes: IBA biological aspect of ancestor; IMP mutant phenotype

Any process that controls the length of actin filaments in a cell.

Genes annotated directly (2):
- cpb (capping protein beta): involved in, IMP PMID:12975351
- ninaC (neither inactivation nor afterpotential C): involved in, IBA

Further genes annotated to more specific terms (46):
CG31715, Cip4, Src64B, Cyfip, mwh, ssh, PsGEF, conu, Btk, dia, nwk, twf, CG7423, DAAM, CG6891, CG32066, HSPC300, tmod, Arpc5, Cortactin, Gel, Svil, qua, RhoGAP92B, CG43737,
Naa80, Abl, flr, GMF, CG9288, LamC, Cdc42, fliI, Abp1, CG4230, sals, cpa, Whamy, Vrp1, spoon, p38b, WASp, Kank, gek, IRSp53, Atx2

Identifier: GO:0030832
Parent terms: is a regulation of cellular component size; is a regulation of actin cytoskeleton organization
Child terms with annotated genes: regulation of actin polymerization or depolymerization (47)
